Organism: Danio rerio
Source: FishEnrichr library GO Biological Process 2018
Set type: genes annotated to a Gene Ontology biological process

Genes (42):
arvcfa arvcfb ccm2 cdh1 cdh10a cdh11 cdh12a cdh13 cdh15 cdh16 cdh17 cdh18a cdh18b cdh19 cdh2 cdh26 cdh27 cdh28 cdh31 cdh4 cdh5 cdh6 cdh7a cdh8 ctnnd1
ctnnd2a ctnnd2b dsc2l dsg2.1 heg1 LOC100329245 muc13b pkp1b pkp2 pkp3a pkp3b pkp4 popdc1 rab13 si:ch211-198m17 si:dkey-30c15 tbcd

Set: cell-cell junction assembly (GO:0007043)
